Organism: Caenorhabditis elegans
Source: Alliance of Genome Resources curated wild-type expression

Genes expressed here (2):
- egl-18 (Putative transcription factor egl-18): (Nematoda Life Stage, in situ reporter) PMID:11532911
- elt-6 (Transcription factor elt-6): (Nematoda Life Stage, in situ reporter) PMID:11532911

Structure: ABalapppapa
embryonic cell
Identifier: WBbt:0006339
Parent terms: is a embryonic cell
